microRNA set: establishment of cell polarity involved in ameboidal cell migration (GO:0003365)
Species: Homo sapiens
Database: miEAA, GO Annotations indirect mature

microRNAs (164):
hsa-let-7c-3p hsa-miR-103a-3p hsa-miR-107 hsa-miR-124-3p hsa-miR-1251-3p hsa-miR-1257 hsa-miR-125b-2-3p hsa-miR-1266-3p hsa-miR-127-5p hsa-miR-1343-3p hsa-miR-1343-5p hsa-miR-135a-3p hsa-miR-135a-5p hsa-miR-135b-5p hsa-miR-150-5p hsa-miR-15a-5p hsa-miR-15b-5p hsa-miR-16-2-3p hsa-miR-16-5p hsa-miR-185-5p hsa-miR-186-3p hsa-miR-195-3p hsa-miR-195-5p hsa-miR-204-3p hsa-miR-204-5p
hsa-miR-205-5p hsa-miR-211-5p hsa-miR-2116-3p hsa-miR-221-3p hsa-miR-2277-5p hsa-miR-23b-3p hsa-miR-24-3p hsa-miR-2467-3p hsa-miR-27a-3p hsa-miR-302b-5p hsa-miR-302d-5p hsa-miR-3119 hsa-miR-3123 hsa-miR-3125 hsa-miR-3148 hsa-miR-3158-3p hsa-miR-3160-5p hsa-miR-3175 hsa-miR-3183 hsa-miR-338-5p hsa-miR-339-5p hsa-miR-340-5p hsa-miR-3620-3p hsa-miR-3660 hsa-miR-3714
hsa-miR-371b-5p hsa-miR-373-5p hsa-miR-376a-3p hsa-miR-376b-3p hsa-miR-3910 hsa-miR-3916 hsa-miR-3924 hsa-miR-3928-5p hsa-miR-424-5p hsa-miR-4251 hsa-miR-4268 hsa-miR-4284 hsa-miR-4306 hsa-miR-4310 hsa-miR-4326 hsa-miR-4428 hsa-miR-4436b-3p hsa-miR-4437 hsa-miR-4446-3p hsa-miR-4446-5p hsa-miR-4448 hsa-miR-4476 hsa-miR-4477a hsa-miR-4479 hsa-miR-4503
hsa-miR-4526 hsa-miR-4632-5p hsa-miR-4644 hsa-miR-4645-3p hsa-miR-4646-5p hsa-miR-4659a-3p hsa-miR-4659b-3p hsa-miR-4662a-3p hsa-miR-4668-3p hsa-miR-4691-5p hsa-miR-4703-3p hsa-miR-4713-5p hsa-miR-4723-3p hsa-miR-4723-5p hsa-miR-4729 hsa-miR-4755-5p hsa-miR-4775 hsa-miR-4779 hsa-miR-4795-3p hsa-miR-484 hsa-miR-497-5p hsa-miR-5006-3p hsa-miR-500a-5p hsa-miR-506-3p hsa-miR-5088-3p
hsa-miR-5088-5p hsa-miR-5193 hsa-miR-532-3p hsa-miR-545-3p hsa-miR-548an hsa-miR-548e-5p hsa-miR-5582-5p hsa-miR-5698 hsa-miR-574-3p hsa-miR-574-5p hsa-miR-580-3p hsa-miR-590-3p hsa-miR-6077 hsa-miR-6124 hsa-miR-616-5p hsa-miR-623 hsa-miR-651-3p hsa-miR-660-3p hsa-miR-6716-5p hsa-miR-6731-5p hsa-miR-6735-5p hsa-miR-6742-3p hsa-miR-6749-3p hsa-miR-6769b-3p hsa-miR-6772-3p
hsa-miR-6780a-3p hsa-miR-6783-3p hsa-miR-6784-3p hsa-miR-6792-3p hsa-miR-6792-5p hsa-miR-6806-3p hsa-miR-6825-5p hsa-miR-6838-5p hsa-miR-6847-5p hsa-miR-6852-5p hsa-miR-6856-3p hsa-miR-6859-5p hsa-miR-6862-3p hsa-miR-6865-3p hsa-miR-6867-5p hsa-miR-6870-5p hsa-miR-6875-3p hsa-miR-6876-5p hsa-miR-6879-5p hsa-miR-6881-3p hsa-miR-7106-3p hsa-miR-7106-5p hsa-miR-7111-3p hsa-miR-7111-5p hsa-miR-7113-3p
hsa-miR-7151-5p hsa-miR-7157-5p hsa-miR-766-5p hsa-miR-7843-5p hsa-miR-8063 hsa-miR-8065 hsa-miR-8085 hsa-miR-877-5p hsa-miR-888-3p hsa-miR-891a-3p hsa-miR-9-5p hsa-miR-92a-3p hsa-miR-939-3p hsa-miR-939-5p
